Disease: aggressive NK-cell leukemia
Species: Drosophila melanogaster
Database: Alliance of Genome Resources disease annotations
Description: A leukemia that is characterized by the systemic proliferation of NK cells closely associated with Epstein-Barr virus and that is located in the peripheral blood, bone marrow, liver, and spleen.
Identifier: DOID:1035
Synonyms: aggressive NK-cell leukaemia; large granular lymphocyte leukemia, NK-cell type; natural killer cell leukaemia; natural killer cell leukemia
Parent terms: is a cell type cancer; is a lymphoid leukemia; is a leukocyte disease
Evidence codes: IEA electronic annotation

Associated genes (2):
- p53 (p53): implicated via orthology, IEA based on tp53 (Dre)
- Stat92E (Signal-transducer and activator of transcription protein at 92E): implicated via orthology, IEA based on STAT5B (Hsa)
